DNA-binding transcription factor activity, RNA polymerase II-specific
Xenopus tropicalis, Gene Ontology annotations

A DNA-binding transcription factor activity that modulates the transcription of specific gene sets transcribed by RNA polymerase II.

Identifier: GO:0000981
Synonyms: RNA polymerase II transcription factor activity, sequence-specific DNA binding; RNA polymerase II transcription factor activity, sequence-specific transcription regulatory region DNA binding; sequence-specific DNA binding RNA polymerase II transcription factor activity
Parent terms: is a DNA-binding transcription factor activity
Child terms with annotated genes: DNA-binding transcription repressor activity, RNA polymerase II-specific (43); DNA-binding transcription activator activity, RNA polymerase II-specific (117); nuclear receptor activity (55)
Aspect: molecular function
Evidence codes: IBA biological aspect of ancestor; IEA electronic annotation; ISS sequence or structural similarity

Genes annotated directly (1):
- tfap2b (transcription factor AP-2 beta): enables, ISS

Genes annotated directly: enables, IEA; IBA (175):
dlx5, rax2, pou3f1, tlx3, hoxb7, six2, irx1, mef2c, phox2a, lhx2, dmbx1, npas2, hoxb4, hmx3, evx2, six1, six4, pitx2, hoxc10, tbx21, nkx6-3, hoxa13, lmx1a, hoxa5, nkx2-3,
gsc2, clock, pou3f2, not, irx2, hoxd10, gsx2, evx1, hoxd8, hoxa2, emx2, pou3f3, gata5, pou2f1, hoxd3, bix1, gata3, arx, hoxb8, irx4, etv6, LOC100491743, zfhx2, shox, vezf1,
gbx2, otx2, pou2f2, isx, hoxc13, lhx5, hoxb3, gli1, drgx, pax7, hoxb5, dlx3, pou1f1, prrx2, phox2b, irx5, hoxd1, nkx2-6, mix1, barhl2, stat6, hoxc6, lmx1b.2, lhx8, ventx1.2,
nkx1-2, bix1.2, en2, hoxa7, meox2, nkx2-8, hmx2, nkx6-2, hmx1, pasd1, hoxd4, hoxa4, hoxc5, nr4a3, pax3, cux1, foxk2, pou5f3.3, hoxa3, lhx1, gsx1, pax6l, pou4f4, pou5f3, nr4a1,
tlx2, msx1, hoxa11, tlx1, nkx1-1, prop1, irx3, nkx3-3, nkx2-1, emx1l, gata4, nhlh1, barhl1, lhx9, nkx2-2, ventx2, otx1, crx, pdx1, soho1, hoxc3, hoxa6, LOC100488377, nkx2-4, pou5f3.2,
dlx2, pitx1, hoxb1, nhlh2, msx2, cux2, tal1, gbx2.2, pou2f3, esx1, nkx3-2, gata2, lmx1b, pax6, nkx6-1, shox2, prrx1, stat1, nkx3-1, zfhx4, ventx1, pou4f1, vax1, emx1, hoxc11,
mkx, lhx4, lbx1, pitx3, nkx2-5, lhx6, LOC100485697, duxa, hoxa1, hoxc8, hoxd13, rax, stat4, isl2, zfhx3, zeb2, mixer, coe3l, pou4f2, hoxb2, dlx1, en1, pou4f3, gsc, lhx3

Genes annotated directly: enables, IEA (55):
hlx, sebox, dbx1, nr4a2, ventx2.2, otp, vsx2, bsx, cdx1, bix1.4, lyl1, ppard, maz, hesx1, bix1.6, nr1h5, bix1.5, etv7, hoxa9, barx1, dbx2, nr1h2, pou3f4, pbx3, hhex,
hoxc4, uncx, cdx2, pbx2, pbx1, cdx4, mnx1, hoxb9, barx2, sox11, nr2e1, hoxc9, vax2, isl1, dlx4, sox4, ventx3.2, ppara, lbx2, alx1, hoxc12, vsx1, hoxd9, hoxb6, ventx3,
tfap2a, srf, ar, alx4, LOC100486032

Genes annotated directly: enables, IBA (670):
zbtb21, glis3, LOC100486202, cdc5l, atf1, mitf, LOC101731361, foxq1, myc, sp9, tbxt.2, LOC108644779, myog, smad2, LOC108648856, irf4, aire, cebpd, LOC101730234, gabpa, tcf15, dmrta2, olig1, zbtb46, vegt,
irf7, arnt2, sim1, cebpe, rfx6, zbtb39, znf184, hes6, klf13, znf81, tfeb, figla, foxa1, gfi1, skor2, tcf4, gata1, dach2, runx1, onecut3, dlst, znf628, tef, LOC100485340, LOC101735263,
znf44, sall4, foxo3, cxcl9, LOC116411524, znf182, tfe3, tcf24, hes5.4, foxe3, e2f6, LOC116407549, tbx20, mxd3, smad4, LOC100498654, znf33a, spi1, XB5904899, gata6, sp3, LOC116411626, neurod2, myod1, runx3,
LOC116410816, LOC100216020, nfe2l2, snai2, creb5, mxi1, nfyb, batf, LOC108644510, zbtb44, znf850, nfix, purb, smad10, zic2, lef1, LOC108648781, lsm7, tp53, neurog3, csrnp3, xbp1, erg, e2f5, foxo1,
atmin, tbx3, hnf1b, junb, zbtb49, atoh1, e2f4, LOC105947726, yy1, foxe1, LOC100487103, LOC101730917, hivep1, jund.2, bcl6, zbtb35, rfx4, creb3l3, sox10, tfap4, znf420, zbtb1, sp1, olig4, mybl2,
nfkb1, rarg, tshz3, satb1, znf384, tead2, LOC101731488, LOC100490457, tbx4, LOC116411609, znf300, nacc1, hes5.8, znf268, zic3, pou6f1, sp6, klf2, zbtb22, znf654, pura, glis2, creb3l1, znf639, LOC100493456,
LOC108647836, myt1l, creb3, lrrfip1, esr-5, bhlhe41, nfya, dmrta1, LOC116407557, LOC105945411, zbtb34, cc2d1a, foxb1, etv3l, znf853, znf205, gli3, LOC549508, hic2, LOC116407631, LOC101732496, foxa4, olig3, znf24l, LOC100489238,
znf646, tcf7l1, mypop, sall1, spic, LOC101732725, nfxl1, olig2, helt, casz1, znf516, znf236, jun, foxl2, tbx2, LOC116411622, tbx18, LOC116411608, foxd4l1.2, irf6.2, ovol1, nfx1, sia2, foxc1, mybl1,
batf3, znf219, klf17, fosb, nacc2, zbtb20, klf4, znf721, LOC116411617, rfx5, klf12, ovol3, runx2, zbtb6, etv2, srebf1, mafb, crebrf, LOC101732848, rfx3, tbx6, LOC100489188, LOC108647920, znf397, LOC101734449,
rfx2, stat5b, csrnp2, zscan32l, foxj1.2, foxd3, LOC116411062, znf148, foxd4l1, foxn4, csrnp1, LOC105947707, rarb, irf1, npas4, usf2, LOC116411068, zbtb9, scx, hes2, ski, bach1, hif1a, elk3, osr2,
msgn1, klf9, ets2, zbtb45, LOC101731927, elf5, LOC116407560, hes5, LOC100490952, LOC108647923, egr4, LOC108647921, erf, LOC101732022, onecut1.2, hic1, sox9, sp7, fli1, znf16, hes1, tbx15, ebf1, myt1, LOC100489533,
pax5, znf367, tshz1, creb1, glis1, elf5l, nfyc, LOC101731710, LOC116407553, purg, LOC108644829, prdm4, dbp, LOC108648855, sia4, irf9, stat2, znf410, tbxt, LOC100487962, mafk, arnt, LOC100487439, znf160, LOC116408024,
LOC100492742, zbtb10, twist1, cebpg, nfib, cc2d1b, LOC101731131, LOC100493847, LOC101732856, znf292, hivep3, tbx22, usf1, dmrt1, znf91, tbr1, LOC100492687, atf6b, LOC101731555, mafa, irf10, LOC100493966, mxd1, etv4, gli2,
LOC108645569, sia3, irf3, egr1, neurog2, LOC101731420, sox6, etv1, maff, LOC105947134, LOC101732212, nfe2l3, LOC101733601, xlcgf26.1l, ccdc71l, LOC100493338, znf180, foxf1, znf665l, bbx, LOC116411639, creb3l4, stat3.2, smad9, tcf7,
ets1, smad3, jund, fev, LOC100486951, mxd4, egr2, LOC116407550, LOC108644780, foxi1, bmal2, fezf2, deaf1, cebpa, atf3, LOC101734910, neurog1, LOC100488076, foxn1, pax8, elk4, mga, LOC100490272, epas1, pax9,
msc, six3, zbtb3, prox1, klf8, tfdp2, rel, znf782, nfe2, LOC116406477, nrl, fosl1, nfic, klf6, rara, hbp1, LOC116407061, LOC100487768, zeb1, cic, LOC100494833, nfkb2, mlx, foxj2, LOC100497293,
LOC100487535, LOC101731689, mycl, LOC108645272, nrf1, scrt2, foxd2, LOC101731011, pogz, mef2d, ferd3l, irf2, gatad2a, zbtb8a, LOC100498204, znf710, e2f3, bhlhe23, zbtb7c, LOC101730708, LOC116406872, bhlhe40, sp110, znf470, znf451,
carf, zic5, zbtb33, LOC101732786, LOC116407563, LOC105947706, LOC116411536, fezf1, wt1, LOC101732789, LOC105946211, LOC116411612, znf347, wiz, or5ar6, LOC101732837, foxi2, xicof6.1l, srebf2, rlf, LOC100496074, zbtb42, snai1, atf7, mlxipl,
foxf2, LOC101732730, klf3, znf48, nfat5, sp2, zbtb37, tbx5, znf217, mapk7, zkscan8, hes5.10, neurod6, hnf1a, dach1, hoxd11, LOC101733242, foxa2, maf, e2f8, erfl, LOC116411620, stat3, foxo6, ebf3,
dmrt3, atoh7, snai3, relb, LOC101732669, rfx7, klf15, znf630, skor1, znf234, LOC100491613, LOC116411484, znf644, sox13, trhd, foxi3, foxj3, LOC116408025, LOC100494812, LOC116408883, spib, tcf12, znf383, LOC101730715, prdm2,
tbx1, zbtb2, nfia, LOC105947079, LOC116411661, LOC101732587, sox8, nfatc3, myf6, zbtb8a.2, sall2, LOC100494203, LOC105945436, LOC100496815, myb, znf432, LOC116407577, spdef, bhlha15, LOC108648851, rfx1, LOC100496553, LOC101733186, mespa, zbtb43,
sp5l, zbtb18, neurod1, LOC116407565, znf438, bach2, klf15.2, tcfl5, hes4, znf585b, hand2, zbtb24, ovol2, hes7.2, sp5, mnt, LOC100485943, znf536, znf143, eomes, LOC108648775, tfdp1, zfp90, LOC100493522, zbtb7b,
bhlhe22, cebpb, XB5970036, zbtb38, klf11, LOC116407576, pou6f2, skil, zbtb40, myf5, LOC101735177, tshz2, LOC100337651, bmal1, hinfp, LOC101732741, st18, sp8, LOC100493685, etv3, dmtf1, irf8, XB1001094, onecut2, hes3,
tp73, gcm2, fosl2, zbtb47, znf281, mespb, LOC105945182, nfatc4, zbtb25, mynn, foxl3, satb2, zfx, sall3, zbtb11, LOC116411046, foxj1, neurod4, LOC101734247, znf333, hlf, fli1b, LOC101734390, LOC101731242, tead1,
rbpj, egr3, LOC100493797, LOC100496561, mef2a, zic4, smad1, tfec, foxi3.2, LOC108644474, foxo4, zbtb12, mlxip, klf5, znf280d, nobox, hes6.2, dmrt2, nfe2l1, LOC105945441, osr1, mesp2, ebf2, LOC105947722, mycn,
LOC108647919, zhx2, rela, elf3, atf6, zbtb14, fos, npas3, LOC101730426, foxl1, onecut1, homez, six6, foxd1, ehf, hivep2, hey2, zhx3, tp63, gatad2b, LOC105945434, LOC116411611, LOC100497230, tcf7l2, e2f7,
hes5.2, LOC105945432, tcf3, LOC101733858, LOC101732793, LOC101734722, nfatc2, irf6, e2f1, elf1, znf324b, gcm1, elk1, klf10, ptf1a, zbtb8b, sim2, foxb2, hand1, LOC116406459

Further genes annotated to more specific terms (166):
sox21, sox12, LOC116407567, LOC100488129, zc3h4, esr1, LOC108648858, LOC108644830, znf350, rora, foxp4, LOC116407977, LOC101732321, tgif2, meis2, kcnip3, plag1, ahrr, sox3, LOC100488817, nr5a2, rorb, rxrg, LOC116406510, LOC105945412,
LOC101730425, thra, LOC108647837, foxh1, znf276, gmeb2, grhl1, sox30, tfap2e, LOC105945500, meis1, LOC101732149, zbtb17, LOC100498439, LOC101731620, LOC108648782, LOC101733652, znf554, gmeb1, LOC101731414, sox1, MGC146893, znf750, prdm16, LOC101732603,
tfap2c, nr2f6, vegfd, rorc, rxra, esrrb, nr6a1, LOC101732880, LOC101733951, sox18, LOC101733844, nr2c1, tgif1, ascl3, zgpat, LOC100487471, e4f1, ddit3, nr1h4, nr1i3, atf5, ctcf, thrb, LOC101731177, nyap2,
atf4, hnf4a, atf5.2, LOC105945406, nr5a1, nr2f5, aebp1, hnf4g, LOC100490559, nr2c2, LOC100493189, sox2, nr2e3, paqr8, zbtb26, insm2, pparg, tcf21, znf423, znf852, nr1i2, sox7, LOC100487805, znf250, LOC116407568,
nr3c1, zfat, nr1d2, pgr, ahr, prdm1, grhl3, tfcp2l1, zbtb41, nr2f2, prdm5, esrrgr, sox17a, foxp1, LOC101732003, LOC116406487, tfcp2, LOC100487959, ubp1, mecom, sox14, zbtb5, LOC108644467, LOC105945439, esrra,
LOC100493516, gper1, LOC116411615, LOC100488006, rest, sox15, zbtb48, rreb1, LOC101731727, sox17b, znf341, rxrb, znf33b, vdr, patz1, esrrg, LOC101730373, esr2, cep170, LOC116406478, XB5772961, rorb.2, hnf4b, znf329, foxp3,
nr2f1, LOC101732411, LOC116409531, znf407, LOC116411532, LOC108644828, nr3c2, usf3, nr1d1, tfap2d, LOC108644777, foxp2, znf770, ascl4, insm1, zc3h6
